GO term: axial mesoderm formation
Species: Rattus norvegicus
Database: Gene Ontology annotations
Description: The process that gives rise to the axial mesoderm. This process pertains to the initial formation of the structure from unspecified parts.
Identifier: GO:0048320
Parent terms: is a mesoderm formation; part of axial mesoderm morphogenesis
Child terms with annotated genes: axial mesodermal cell differentiation (1)
Aspect: biological process
Evidence codes: ISO sequence orthology

Genes annotated directly (2):
- Axin1 (axin 1): acts upstream of or within, ISO
- Epha2 (Eph receptor A2): acts upstream of or within, ISO

Further genes annotated to more specific terms (1):
- Nodal (nodal growth differentiation factor)
